Set: PMC6073339 F1a
Species: Homo sapiens
Database: Enrichr library PFOCR Pathways 2023
Study: PMC6073339
Set type: genes read from a pathway figure of a published paper
Resource: https://pfocr.wikipathways.org/

Genes (10):
- CPT1A (carnitine palmitoyltransferase 1A)
- CPT1C (carnitine palmitoyltransferase 1C)
- FAS (Fas cell surface death receptor)
- HMGCS2 (3-hydroxy-3-methylglutaryl-CoA synthase 2)
- KLF2 (KLF transcription factor 2)
- MYC (MYC proto-oncogene, bHLH transcription factor)
- NR1D1 (nuclear receptor subfamily 1 group D member 1)
- ODC1 (ornithine decarboxylase 1)
- PPARA (peroxisome proliferator activated receptor alpha)
- SRC (SRC proto-oncogene, non-receptor tyrosine kinase)
